Organism: Homo sapiens
Source: Harmonizome dataset Pathway Commons Protein-Protein Interactions
Set type: interacting protein
Association: protein-protein associations from low-throughput or high-throughput protein-protein interaction data
Measurement: association by data aggregation

Genes (5):
CSNK2A1 CCNT1 RPS6KA5 CDK9 SOCS4

Set: MDFIC
MyoD family inhibitor domain containing. This gene product is a member of a family of proteins characterized by a specific cysteine-rich C-terminal domain, which is involved in transcriptional regulation of viral genome expression. Alternative translation initiation from an upstream non-AUG (GUG), and an in-frame, downstream AUG codon, results in the production of two isoforms, p40 and p32, respectively, which have different subcellular localization; p32 is mainly found in the cytoplasm, whereas p40 is targeted to the nucleolus. Both isoforms have transcriptional regulatory activity that is attributable to the cysteine-rich C-terminal domain. Alternative splicing results in multiple transcript variants. [provided by RefSeq, Oct 2009] (NCBI Entrez Gene Database, 29969)
Link: http://www.ncbi.nlm.nih.gov/gene/29969
